microRNA set: GO0048667 cell morphogenesis involved in neuron differentiation
Species: Mus musculus
Database: miEAA, miRWalk GO mature

microRNAs (9):
- mmu-miR-136-5p
- mmu-miR-17-5p
- mmu-miR-23b-3p
- mmu-miR-301b-3p
- mmu-miR-335-5p
- mmu-miR-34b-5p
- mmu-miR-758-3p
- mmu-miR-7b-5p
- mmu-miR-9-5p
